Gene list: LINC01204
Species: Homo sapiens
Database: Enrichr library lncHUB lncRNA Co-Expression
Set type: genes whose expression correlates most with the named gene across public RNA-seq samples
Resource: https://amp.pharm.mssm.edu/lnchub/

Genes (100):
ACOT9 ACTN1 ADAM19 ADAMTS5 ANLN APCDD1L ARHGAP22 ARL14EPL ASB2 AXL BAG2 C8orf88 CALU CASQ2 CAV1 CCIN CCL13 CCN5 CD248 CFL2 CHRNA1 COL6A1 COL6A2 COLGALT1 CORO1C
DLGAP4 DNAJB4 DPP9 DRAP1 E2F7 ELK3 EMP3 FAM114A1 FAM180A FBN1 FBXL13 FGF16 FGF5 FLII FLNA FLNC FN1 FOSL1 GFPT2 GID4 GIPC3 HMCN2 HRCT1 HS3ST3A1 ITGA5
ITGA7 JPH2 KANK2 KRABD4 LGALS1 LOXL1 LRRC17 MAP3K7CL MAPK7 MPP4 MSANTD3 MYF5 MYLK NT5E OPN1SW OR10A6 P4HA2 PDCD1LG2 PLAUR PLEKHO1 PPP1R18 PRR32 PTPRQ PTX3 PXN
RAB23 RASL12 RCN3 RPE65 RTL3 SEC23A SERPINE1 SLMAP SNAI2 SNX21 STX2 TEX13A TEX29 TFE3 TGFB1I1 TICAM2 TMEM158 TPM4 TRPC4 TUBB6 TWIST2 VASN VEGFC WDR1 ZYX
